ZBTB8A (zinc finger and BTB domain containing 8A)
Homo sapiens, ChEA3 tissue library, brain

Content: genes co-expressed with the factor in samples of this tissue

Co-expressed genes (300):
ZBTB8B, BTBD7P1, TRIM72, GDPGP1, ZNF26, TNFRSF9, KCNK6, LMOD3, ORC6, SLC2A4, SPN, SLC25A45, HNRNPA1P54, CA5A, SAG, CHST12, TRIM73, PCDHB1, ZNF556, SCIN, TCF23, RP11-307A17.2, ZNG1C, ZNF665, GGT6,
ZNF793, MARVELD2, MIXL1, TAB3P1, RAB28P3, KIR3DX1, RP11-554D14.3, KCNA7, ZNF554, CRX, SHISAL2A, IKZF3, NIBAN3, METTL21A, MARCKSL1P2, SH2D3A, PGBD4, SHOX, ZNF716, SPIB, TFAP4, NUGGC, CFAP251, FBXO48, PDE6A,
EIF3I, MOGAT3, RP11-467M13.3, RP11-229P13.2, RP1-197J16.1, TMEM236, RPS29P24, C6orf132, CTD-3187F8.7, CFTRP2, RP11-435O11.5, NPFFR1, PTGIR, OR7A18P, SACK1F, RP11-715G15.2, C4orf36, NMNAT1, FAM110D, ZNF891, NANOG, YWHAQP5, RP11-402G3.6, TSLIG1, RP11-248E9.1,
CNOT4P1, OR5BD1P, GCNT3, MRPL48P1, CNR2, CTD-2521M24.4, RP11-484L7.1, GSTA6P, XKR5, DUX4L21, KLRD1, HCAR1, PPARA, RP11-15G8.1, PKD1L2, ZNF383, ZNF738, C5AR2, SRGAP1, SPATA4, CD3G, CABP4, CTC-281F24.3, RP11-222O23.1, RP1-20N18.10,
MTHFD2P1, SLC22A12, MS4A13, TMEM68, RP11-507F16.1, SLC19A3, RNF125, EMP2, RP1-76C18.1, ZNF969P, RP11-159K7.1, IGHVIII-44, TOGARAM2, CTA-298G8.2, C2CD3, XPNPEP3, HERC2P5, RP11-323I14__A.1, RBM22P2, RP11-321E2.12, RP11-244C20.2, LRRC74B, CHCHD2P4, RP11-56L13.4, MEFV,
CTCFL, SLC35A3, RP11-90K18.1, RNF222, RP11-189G24.2, HERC2P8, RP1-296G17.3, OFD1P9Y, ZC3H12D, C16orf54, CCDC38, RBMY2GP, CYP1A2, LPIN3, SP140L, MR1, RP11-80N2.2, EFL1P2, RP11-556I14.3, RP11-325M4.2, PRAMEF30P, AC010086.1, RP11-154D6.2, GEMIN6, RP11-1072C15.7,
AC010468.3, KRTAP25-1, SLC9A4, CLN3, ME2, RPL36P20, OR4K13, CDY19P, KCNMB1, USP9YP32, USP9YP7, REXO1L6P, KIR2DS5, ELL2P2, MYO3B, RP11-286N22.8, GSTA12P, CEACAM18, TNRC6B, OR5AP1P, LL0XNC01-105G4.3, DEFB106A, GALR1, ZNF688, OR2A15P,
RP11-435I3.1, OR7G2, IGHVII-74-1, RP11-15D14.2, RP11-200A13.1, DEFB127, PPP1R26P5, RP11-95P2.4, MLLT3, MDM4, DEFT1P, XGY1, PCDHGA10, OR4C2P, DEFB105A, OR4A41P, RP11-767C6.1, RP11-373D7.1, SLC2AXP1, RP11-43A1.1, RP11-697E23.1, RP11-496I2.7, CNKSR3, OR4K17, OR9G2P,
RP11-344A7.1, RP11-143N13.4, SLC20A1P3, CYP2A7P1, RNF138P2, OR6K4P, OR4A43P, KRTAP9-7, OR8L1P, USP9YP12, RPS27AP14, RP11-485B17.5, NEK5, OR5H1, OR5M9, KLRK1, OR8U3, RP4-552O12.1, RP11-567B20.1, OR6K5P, RP11-696N14.3, ART2BP, RP11-88L20.1, RP11-864G5.8, DEFB105B,
GEMIN2P1, RP11-468N14.4, RP11-314A15.3, AF003529.2, RP3-358H7.1, SEPTIN14P1, RP11-558F24.2, MTND2P20, KIR2DL2, RP11-638D14.1, IGHV3OR16-15, RP4-775C13.3, OR10U1P, GS1-466O4.5, RP11-693I21.1, IGHVIII-5-2, RP11-703P11.1, CLUHP11, RARRES2P5, CTD-2526L21.2, RP5-905H7.4, IGHVIII-76-1, KRTAP10-12, OR9Q2, CTD-2267G17.2,
AC004062.2, TRBV5-2, IGLVVI-25-1, VN1R71P, PUDPP3, RP11-359P18.2, USP9YP33, ZNF736P2Y, NCOR1P3, RP1-127L4.10, RP11-167H9.1, RP11-609L23.3, DEFB128, UBQLN1P1, CRIPTOP1, REXO1L4P, SLC20A1P2, IGKV1OR2-3, OR4R2P, TRAJ56, IGHV3-16, RP11-359P18.6, RAET1M, CH17-223I5.10, TRAV35,
CTD-2593A12.3, CHCHD2P1, SIGLEC21P, RP11-384D10.1, OR4A50P, OR5BN1P, KRTAP9-10P, OR1M4P, OR52E1, RP1-43O17.2, AP000403.3, YPEL5P1, CHEK2P3, RP11-774G5.1, RP11-583F24.3, OR10AK1P, AC090955.5, AL591704.9, OR7G15P, KSR1P1, RBMY2AP, RP11-536P16.8, AC013269.5, RP11-341G2.3, RBMY2CP
